# familial adenomatous polyposis 4

Organism: Homo sapiens
Source: GenCC gene-disease validity submissions

Genes (1):
- MSH3 (mutS homolog 3): definitive (autosomal recessive, Ambry Genetics); definitive (autosomal recessive, ClinGen) PMID:8805365 PMID:10545954; moderate (autosomal recessive, Genomics England PanelApp); strong (autosomal recessive, Labcorp Genetics (formerly Invitae)) PMID:27476653 PMID:28528517; 1 more

Identifier: MONDO:0044300
